histone butyryltransferase activity (GO:0140069)
Mus musculus, miEAA, GO Annotations indirect mature

microRNAs (8):
- mmu-miR-132-3p
- mmu-miR-17-5p
- mmu-miR-20a-5p
- mmu-miR-26a-5p
- mmu-miR-344d-3p
- mmu-miR-344e-3p
- mmu-miR-410-3p
- mmu-miR-590-3p
